Transcription factor: Klf16 (Kruppel-like transcription factor 16)
Organism: Mus musculus
Source: TFLink, small-scale evidence

Targets (3):
- Drd1 (dopamine receptor D1): inferred by curator [TRRUST]; PMID 29087512, 11390978
- Drd2 (dopamine receptor D2): inferred by curator [TRRUST]; PMID 29087512, 11390978
- Klf16 (Kruppel-like transcription factor 16): inferred by curator [TRRUST]; PMID 29087512, 18472212
